Compound: DNDI1417599
Species: Homo sapiens
Database: DGIdb

Targets (6):
- KDM4E (lysine demethylase 4E): DTC
- KDM4A (lysine demethylase 4A): DTC
- TARDBP (TAR DNA binding protein): DTC
- HTT (huntingtin): DTC
- SNCA (synuclein alpha): DTC
- GMNN (geminin DNA replication inhibitor): DTC
